Organism: Homo sapiens
Source: DisGeNET, all sources
Class: Neoplastic Process

Score 0.1 to 0.3 (1):
- BRAF (B-Raf proto-oncogene, serine/threonine kinase)

Score below 0.1, mostly text-mined (41):
CDKN2A, TP53, IDH1, CD34, IDH2, SMARCB1, TERT, GFAP, MGMT, RAF1, AKT1, ATRX, CDKN2B, EGFR, EPHB2, FANCA, H3-3A, H3-3B, CXCL8, KRAS, MDM2, CDK16, POLD1, POLE, PRKACG,
MAPK1, MAP2K1, MAP2K2, MAP2K7, PVR, TSC1, MOGS, MAP3K14, QKI, TLK1, TENM1, CILK1, ZHX2, TENM3, PBK, CDK15

Disease: Childhood Pleomorphic Xanthoastrocytoma
UMLS: C3899645
